# mast cell degranulation

Organism: Homo sapiens
Source: Harmonizome dataset GO Biological Process Annotations 2023
Set type: biological process
Association: gene-biological process associations from curated gene annotations
Measurement: association by literature curation

The regulated exocytosis of secretory granules containing preformed mediators such as histamine, serotonin, and neutral proteases by a mast cell. (Gene Ontology, GO_0043303)

Genes (11):
- CHGA (chromogranin A)
- FCER1A (Fc epsilon receptor Ia)
- GPR15LG (G protein-coupled receptor 15 ligand)
- GRP (gastrin releasing peptide)
- KIT (KIT proto-oncogene, receptor tyrosine kinase)
- MILR1 (mast cell immunoglobulin like receptor 1)
- MRGPRX2 (MAS related GPR family member X2)
- NR4A3 (nuclear receptor subfamily 4 group A member 3)
- PIK3CD (phosphatidylinositol-4,5-bisphosphate 3-kinase catalytic subunit delta)
- PIK3CG (phosphatidylinositol-4,5-bisphosphate 3-kinase catalytic subunit gamma)
- S100A13 (S100 calcium binding protein A13)

Link: http://amigo.geneontology.org/amigo/term/GO_0043303
